Organism: Saccharomyces cerevisiae
Source: TFLink, small-scale evidence

Targets (23):
- PAH1 (phosphatidate phosphatase PAH1): tag visualisation by enzyme assay [Yeastract]; PMID 24170807, 24196957
- ATG32 (mitophagy protein ATG32): quantitative reverse transcription pcr [Yeastract]; PMID 25660547, 24170807
- ATG14 (Atg14p): quantitative reverse transcription pcr [Yeastract]; PMID 25660547, 24170807
- DIT1 (Dit1p): array technology/partial DNA sequence identification by hybridization,reverse transcription pcr,tag visualisation by enzyme assay [Yeastract]; PMID 15590821, 20022953, 16880382, 24170807, 20868382
- GRE1 (Gre1p): array technology/partial DNA sequence identification by hybridization,northern blot,reverse transcription pcr [Yeastract]; PMID 20022953, 16880382, 19383711, 24170807, 21680636
- HSP31 (glutathione-independent methylglyoxalase): array technology/partial DNA sequence identification by hybridization,tag visualisation by enzyme assay [Yeastract]; PMID 27984092, 24170807, 16880382
- HSP26 (chaperone protein HSP26): array technology/partial DNA sequence identification by hybridization,northern blot,western blot [Yeastract]; PMID 24968058, 20022953, 16880382, 23697803, 19383711, 10835355 and 1 more
- YDL218W (uncharacterized protein): array technology/partial DNA sequence identification by hybridization,northern blot,reverse transcription pcr [Yeastract]; PMID 19383711, 20022953, 24170807
- TPK1 (cAMP-dependent protein kinase catalytic subunit TPK1): array technology/partial DNA sequence identification by hybridization,tag visualisation by enzyme assay [Yeastract]; PMID 24530423, 19383711, 24170807
- HSP12 (lipid-binding protein HSP12): array technology/partial DNA sequence identification by hybridization,fluorescence-activated cell sorting,northern blot [Yeastract]; PMID 24170807, 26446933, 10835355, 16880382
- SPS100 (Sps100p): array technology/partial DNA sequence identification by hybridization,reverse transcription pcr [Yeastract]; PMID 24170807, 20868382, 20022953, 16880382
- ATG9 (autophagy protein ATG9): quantitative reverse transcription pcr [Yeastract]; PMID 25660547, 24170807
- REV1 (deoxycytidyl transferase): reverse transcription pcr [Yeastract]; PMID 19687253, 24170807
- ATG8 (ubiquitin-like protein ATG8): quantitative reverse transcription pcr [Yeastract]; PMID 25660547, 24170807
- TDH2 (glyceraldehyde-3-phosphate dehydrogenase (phosphorylating) TDH2): reverse transcription pcr [Yeastract]; PMID 19424415, 24170807
- PHR1 (deoxyribodipyrimidine photo-lyase PHR1): tag visualisation by enzyme assay [Yeastract]; PMID 10523651, 24170807
- ATG7 (Atg7p): quantitative reverse transcription pcr [Yeastract]; PMID 25660547, 24170807
- SSA3 (Hsp70 family ATPase SSA3): array technology/partial DNA sequence identification by hybridization,northern blot,reverse transcription pcr [Yeastract]; PMID 20022953, 16880382, 23697803, 19383711, 15300954, 10835355 and 3 more
- ATG1 (serine/threonine protein kinase ATG1): array technology/partial DNA sequence identification by hybridization,quantitative reverse transcription pcr [Yeastract]; PMID 24170807, 25660547, 16880382
- RTN2 (Rtn2p): array technology/partial DNA sequence identification by hybridization,reverse transcription pcr [Yeastract]; PMID 23273919, 19383711, 20022953, 24170807
- ATG29 (Atg29p): quantitative reverse transcription pcr [Yeastract]; PMID 25660547, 24170807
- DPP1 (bifunctional diacylglycerol diphosphate phosphatase/phosphatidate phosphatase): enzymatic study [Yeastract]; PMID 12799368, 24170807
- GPD2 (glycerol-3-phosphate dehydrogenase (NAD(+)) GPD2): reverse transcription pcr [Yeastract]; PMID 19424415, 24170807

Transcription factor: GIS1 (histone demethylase GIS1)
